Organism: Arabidopsis thaliana
Source: Gene Ontology annotations
Aspect: biological process
Evidence codes: IBA biological aspect of ancestor; IEA electronic annotation; IMP mutant phenotype; ISS sequence or structural similarity

Genes annotated directly (7):
- AT1G25260 (Ribosomal protein L10 family protein): involved in, IEA
- AT1G52930 (Ribosomal RNA processing Brix domain protein): acts upstream of or within, IMP PMID:25605960 | involved in, IBA; IEA
- AT1G67120 (midasin-like protein): involved in, IEA; IBA
- AT2G40430 (Nop53 protein): involved in, ISS; IBA
- AT3G15460 (Ribosomal RNA processing Brix domain protein): acts upstream of or within, IMP PMID:25605960 | involved in, IBA
- AT3G23620 (Ribosomal RNA processing Brix domain protein): involved in, IEA
- rpl20 (ribosomal protein L20): involved in, IEA

Genes annotated directly: involved in, IBA (4):
AT3G12930, ATL5, AT5G13830, RPL5B

Further genes annotated to more specific terms (9):
AT1G60770 AT1G67620 AT2G41670 AT4G10650 AT4G40000 eIF6A eIF6B EMB3129 RH39

GO term: ribosomal large subunit assembly
The aggregation, arrangement and bonding together of constituent RNAs and proteins to form the large ribosomal subunit.
Identifier: GO:0000027
Parent terms: is a protein-RNA complex assembly; part of ribosome assembly; part of ribosomal large subunit biogenesis
Child terms with annotated genes: assembly of large subunit precursor of preribosome (2); mitochondrial large ribosomal subunit assembly (7)
